mucositis
Drosophila melanogaster, Alliance of Genome Resources disease annotations

A gastrointestinal system disease that is characterized by painful inflammation and ulceration of the mucous membranes lining the digestive tract.

Identifier: DOID:0080178
Synonyms: mucositides
Parent terms: is a gastroenteritis; is a mouth disease
Evidence codes: IEA electronic annotation

Associated genes (12):
- Atg1 (Autophagy-related 1): implicated via orthology, IEA based on Ulk1 (Rno)
- CG32271 (uncharacterized protein): implicated via orthology, IEA based on Elane (Rno)
- CG33159 (uncharacterized protein): implicated via orthology, IEA based on Elane (Rno)
- GstT1 (Glutathione S transferase T1): implicated via orthology, IEA based on GSTT1 (Hsa)
- GstT2 (Glutathione S transferase T2): implicated via orthology, IEA based on GSTT1 (Hsa)
- GstT3 (Glutathione S transferase T3): implicated via orthology, IEA based on GSTT1 (Hsa)
- GstT4 (Glutathione S transferase T4): implicated via orthology, IEA based on GSTT1 (Hsa)
- Hml (Hemolectin): marker via orthology, IEA based on Muc2 (Rno)
- Nos (Nitric oxide synthase): marker via orthology, IEA based on Nos2 (Rno)
- PCNA (Proliferating cell nuclear antigen): marker via orthology, IEA based on Pcna (Rno)
- PCNA2 (Proliferating cell nuclear antigen 2): marker via orthology, IEA based on Pcna (Rno)
- sphe (spheroide): implicated via orthology, IEA based on Elane (Rno)
